Organism: Danio rerio
Source: Gene Ontology annotations
Aspect: biological process
Evidence codes: IBA biological aspect of ancestor; IMP mutant phenotype

Genes annotated directly (2):
- lrp2a (low density lipoprotein receptor-related protein 2a): acts upstream of or within, IMP PMID:21455927
- prkacaa (protein kinase, cAMP-dependent, catalytic, alpha, genome duplicate a): involved in, IBA

Further genes annotated to more specific terms (2):
amn klhl3

GO term: renal absorption
A renal system process in which water, ions, glucose and proteins are taken up from the collecting ducts, glomerulus and proximal and distal loops of the nephron. In non-mammalian species, absorption may occur in related structures (e.g. protein absorption is observed in nephrocytes in Drosophila, see PMID:23264686).
Identifier: GO:0070293
Synonyms: nephron absorption; renal reabsorption
Parent terms: is a renal system process
Child terms with annotated genes: renal sodium ion absorption (1); renal protein absorption (1)
